Organism: Candidozyma auris
Source: Gene Ontology annotations
Aspect: molecular function
Evidence codes: IEA electronic annotation

Genes annotated directly: enables, IEA (12):
B9J08_001998, B9J08_003659, B9J08_004066, B9J08_004544, B9J08_001293, B9J08_004560, B9J08_003413, B9J08_004562, B9J08_004545, B9J08_004537, B9J08_004479, B9J08_004538

Further genes annotated to more specific terms (1):
B9J08_004602

GO term: oligopeptide transmembrane transporter activity
Enables the transfer of oligopeptides from one side of a membrane to the other. Oligopeptides are molecules that contain a small number (2 to 20) of amino-acid residues connected by peptide linkages.
Identifier: GO:0035673
Parent terms: is a transmembrane transporter activity
Child terms with annotated genes: tripeptide transmembrane transporter activity (1); tetrapeptide transmembrane transporter activity (1)
